Organism: Homo sapiens
Source: ChEA3 tissue library, retina
Content: genes co-expressed with the factor in samples of this tissue

Co-expressed genes (300):
APOE, KCNAB1, ENTREP1, CDC42EP4, SLC22A17, CERS4, NPY2R, R3HCC1, LMTK1, ABCG1, RLBP1, ATP6V0E2, SLC45A4, ZNF747, RNF150, FRMD5, MINAR1, FRZB, CRY2, NDN, ARHGEF4, TSPAN3, PNMA8A, CFAP410, LHX2,
TEF, P4HTM, PLEKHO2, TECPR2, ST3GAL5, HS6ST1, TF, MYO7A, SPTBN2, PTPRU, ZSCAN18, VAT1L, TMEM37, POMGNT2, SPON1, SORBS2, CTSF, GAS7, LRRC4B, C3orf18, GPR37, CRYM, NGFR, C16orf96, ZNF536,
SOWAHA, APC2, SLC26A11, VASH1, CLSTN3, PLAAT5, GTPBP1, MTCL1, SEPTIN8, SEC14L2, PTP4A3, TTYH2, USP20, FAM50B, GDPD5, COL23A1, PRSS35, SMIM10L2A, FLRT1, KCNA5, TJP2, CIRBP, PTN, ABCA7, NUDT16L1,
DENND4A, RRH, GLUL, C1QTNF3, ZNF853, KIF1A, SHROOM2, OSBP2, IFT70A, WDR37, DAB2IP, CNMD, HDC, SLC15A3, CYB5R1, RDH10, KLC4, SIK2, TAFA5, SLC1A3, COL9A2, PGAP3, MAPK4, MPI, DRC3,
CSPG5, CDR2, CAMSAP3, TADA2B, METTL24, NMNAT3, ACP5, WIF1, GPR137B, ANOS1, PHYHD1, GCGR, ABHD14A, LGALS12, CA2, BBS1, NR2E3, SAMD11, ALDH6A1, IGSF8, GMNC, PRSS8, MAN2A2, SERINC4, AQP4,
SPP1, FOXO3, RD3L, GPR37L1, ASB13, KAT8, CLCN4, SERPINI1, CMTM5, DCAF11, PNMA8B, PDE6B, AIFM3, TRIL, STK39, OR5P3, CLSTN1, SSX2IP, TMEM59, IFT140, USH1C, TMEM215, SLAIN1, LEFTY2, UNC5B,
BTD, NKAPL, KBTBD7, IFT46, GRK1, AP3S2, C18orf32, NETO1, ZNF564, VIPR2, SERF1B, PPM1H, RUBCNL, SLC25A42, TRDN, RASSF2, LRIT1, ZNF91, HOOK1, ARHGAP5, DACT2, USP11, C16orf86, RBP3, FAM149A,
GPM6B, PBXIP1, RYR1, SLC38A3, PLCH2, PTPRCAP, DKK3, NDRG2, BHLHE23, AC007325.4, NAP1L3, SLC4A10, TMEM196, LAPTM4B, LIX1, MYO3A, GABRG3, TMEM175, PPM1B, PRR35, PHLPP2, MPC1, THRA, ANO2, GRIK1,
SETD3, RHPN2, SHISA8, MPP2, CLU, PAQR4, HTRA1, LMF1, CHD9, JCAD, TMED4, ABHD16A, YPEL2, ADGRA2, SYNPR, PCSK6, PRSS30P, SGMS1, NRL, RAX2, PDLIM3, GUCY2D, CKB, SV2B, CACNB2,
RHBDD2, VWA1, SEL1L3, SYNGR1, B4GAT1, SAG, ARFGAP2, ZBTB22, LAMP5, CNNM3, TTC39C, APC, UNC5D, RGR, ZNF880, OSCP1, FAM161A, AIPL1, WLS, SPSB3, DOC2B, RP11-62H7.3, USH2A, CNKSR2, MMP28,
OGDHL, MPPE1, GABRD, RP11-454P7.3, KIF21A, PANK4, CDKN1B, THSD7B, HECTD1, KIAA1614, PIK3IP1, PCDH15, PIGH, USH1G, CLUL1, SESN3, PPP3CC, LNP1, RP11-476I15.6, DCAKD, H1-9P, SMPD3, CACNA1F, CPA6, SPTBN5,
RGL1, HTR1F, CNTN4, ATRNL1, ENPP5, GPR179, PALM, ABCA4, GAD2, TLCD5, FGD4, EVL, EMC10, NECTIN1, ZNF672, CADM2, HIPK3, RASD1, UBL3, IP6K1, DBP, TECPR1, PARP10, SLC46A3, MAN1C1

Transcription factor: SOX8 (SRY-box transcription factor 8)
